Gene list: PMC9843885-40478 2023 1507 MOESM6 ESM.xlsx-CIC-OE TS603-Unnamed 1 CIC
Species: Homo sapiens
Database: Enrichr library Rummagene transcription factors
Study: PMC9843885
Set type: gene sets mined from supplementary tables of open-access papers
Resource: https://rummagene.com/

Genes (793):
AARS1, ABCB9, ABITRAM, ABR, ACAT2, ACLY, ACP7, ADAM17, ADAMTS12, ADAMTS9, ADAMTSL1, ADGRE2, ADGRE5, ADGRG6, ADGRL3, ADM, ADORA2B, ADPRM, ADRB2, AFDN, AGT, AJAP1, AK1, AK4, AK4P3,
ALDH1L2, ANGPTL4, ANKH, ANO5, ANXA3, AOPEP, APBA1, APLF, APLP1, APOE, APOL6, APOO, ARHGAP10, ARHGAP29, ARL15, ARL4C, ARRDC4, ASNS, ASTN1, ATCAY, ATF3, ATF6, ATL1, ATP5MC1, ATP5MC3,
ATP6V0E2, ATP6V1C2, ATP8B1, ATP9A, ATRNL1, B4GALNT1, B4GAT1, BARX1, BATF3, BBC3, BDNF, BEND7, BEST1, BEX1, BEX2, BEX4, BICC1, BMP5, BMP7, BMPR1B, BNC1, BRINP2, BRINP3, BRME1, BTC,
BTG1, C1QL1, CA12, CA2, CACNB4, CADM2, CADM4, CALB2, CALCR, CALD1, CALHM3, CALHM4, CALHM5, CAMK2N1, CAMK4, CARS1, CASP6, CAV2, CBS, CC2D2A, CCDC149, CCDC57, CCDC74A, CCDC74B, CCNB1IP1,
CCND2, CCND3, CD177, CD200, CD33, CD55, CDC20, CDC42EP1, CDCA3, CDH10, CDH20, CDKN1C, CDKN2C, CEACAM1, CEACAM5, CEACAM6, CEACAM7, CEBPB, CEBPG, CEND1, CENPX, CEP70, CEP97, CFAP45, CHIC2,
CHRM3, CHST12, CHST15, CIAO2A, CIB2, CIC, CISH, CNIH2, CNRIP1, CNTN1, COA8, COL10A1, COL12A1, COL13A1, COL14A1, COL22A1, COL3A1, COL4A1, COL4A2, COL5A2, COL6A2, COLEC12, CORO1A, CORO6, COX19,
COX6B1, COX7B, COXFA4L2, CPE, CPLX1, CPVL, CRABP2, CREB5, CREG2, CREM, CRISPLD1, CSDC2, CSPG5, CSRP2, CSTA, CTSB, CTSC, CX3CL1, CXCR4, CYB561, CYB5R2, CYP2R1, DAPL1, DCC, DCHS1,
DCTPP1, DDHD1, DDIT3, DDR2, DDX19B, DGKB, DGKG, DHCR24, DIPK1A, DIPK2A, DIRAS1, DIRAS2, DISP2, DMTF1, DNAAF9, DNAL1, DNER, DOCK9, DONSON, DPH6, DPYSL5, DRD2, DSCAM, DSEL, DTX3L,
DUSP1, E2F7, EBF2, EBP, EDEM3, EDN1, EDNRA, EEIG1, EFNA4, EFNA5, EID1, EIF1, EIF4EBP1, EIF5, ELOVL7, EMB, ENDOD1, ENO3, ENOX2, EPB41L1, EPHA4, ERG28, ESRRG, ETS1, ETV5,
EZH1, FABP7, FAM131B, FAM13A, FAM13C, FAM171B, FAM222A, FASN, FASTKD1, FBLL1, FBN1, FBXO25, FCER2, FGF1, FGF13, FGFBP3, FHL2, FIBCD1, FKBP9, FLVCR1, FMN1, FMN2, FN3K, FNTA, FOXS1,
FSTL5, FUT1, FZD3, FZD8, GABBR2, GABRA3, GADD45A, GADD45B, GAL3ST4, GALK1, GAP43, GAS1, GASK1B, GDF15, GEMIN6, GFRA1, GIPR, GLMP, GNG11, GOLT1A, GPCPD1, GPM6A, GPM6B, GPR137, GPR137C,
GPR153, GPR162, GPR3, GPR4, GRAMD1B, GREB1L, GREM2, GRIK1, GSTM4, GTPBP10, GTPBP2, GUCY1A2, GULP1, GYPC, H2AC25, H2AC4, H2AC8, HAS2, HBE1, HCFC1R1, HEATR5A, HERC1, HEXD, HEY1, HGF,
HIF1A, HIP1, HKDC1, HLA-DMA, HMGA2, HMGCR, HMGCS1, HNMT, HPSE, HS3ST2, HSD17B2, HSD17B7, HSPA4L, HSPB1, HSPE1, HTR7, HYAL1, HYAL3, IARS1, IFI44L, IGFBP1, IGFBP3, IGFBP4, IL11, IL15,
IL1A, IL1B, IL20RB, IMPACT, INA, INHBE, INKA2, INTU, IQCB1, IRF1, IRS1, ITGA2, ITPRIPL1, JAG1, JAM2, JDP2, JMY, JPH4, KCND2, KCNH3, KCNK10, KCNK2, KCNK3, KCNV1, KDM7A,
KIAA0040, KIAA1217, KIF26B, KIF5C, KLF2, KLF6, KPNA4, KRT14, KRT16, KRT17, KRT18, KRT5, KRT75, LAD1, LBH, LCP1, LCTL, LDOC1, LGR4, LHFPL1, LHFPL2, LHX6, LIAS, LIPG, LIPH,
LONP1, LOX, LOXL3, LPXN, LRATD2, LRCH2, LRIG1, LRP5, LRRC8B, LRRC8C, LTF, LTO1, LURAP1L, LYPD5, MAB21L1, MAN1A1, MAOA, MB21D2, MCF2L, MCTP2, MDH1, MEF2C, MEST, MFNG, MFSD6,
MGAT3, MGMT, MICA, MICAL2, MICB, MITF, MKNK2, MLLT11, MME, MMP2, MNDA, MORC4, MPC1, MPP2, MPZL2, MRAS, MSMO1, MSRB1, MSTN, MT3, MTHFD1L, MTUS1, MUC13, MVK, MYBPH,
MYL6, MYLK, NAAA, NACAD, NCF2, NCK2, NCOA5, NDRG2, NDUFB3, NECAB3, NES, NFKBIL1, NGFR, NHERF1, NLRP1, NMBR, NMI, NNMT, NOG, NOL8, NOTCH3, NOTCH4, NPAS2, NPW, NQO1,
NR1D2, NR4A2, NRCAM, NRG3, NRP1, NRP2, NRXN2, NSDHL, NT5DC3, NTF3, NTRK2, NUAK2, NUDT4, NUPR1, NXPH2, OARD1, ODAD3, OLFM1, OSCAR, OSTN, P2RX4, P3H2, PAIP2B, PAK1, PAPSS2,
PARD6A, PARM1, PARP11, PARP12, PARP8, PAWR, PAX9, PBX1, PCDH1, PCDH10, PCDH15, PCDHA3, PCDHAC2, PCDHGB7, PCLAF, PDE10A, PDE3B, PDE4A, PDE8B, PDGFRL, PDLIM1, PEX5L, PGAM1, PGAM4, PHGDH,
PHLDB2, PIANP, PIP5K1B, PITX1, PKD1, PKNOX2, PKP1, PLEKHG1, PLN, PLPP2, PLPPR2, PLXNC1, PMEPA1, PNPLA6, POLQ, POLR2L, POLR3C, POSTN, POU4F2, PPM1L, PPM1M, PPME1, PPP1R15A, PPP1R16B, PPP4R4,
PRADC1, PRKAG2, PRKCZ, PRMT8, PROKR1, PRPF39, PRPS2, PRRT2, PRSS23, PSG1, PSG3, PSG4, PSG6, PSG7, PSG8, PSG9, PSMA2, PTCH1, PTK2B, PTPRC, PTPRE, PTPRM, PVR, PYHIN1, PYROXD1,
R3HDM2, RAB26, RAB33A, RAB38, RAB3A, RAB3B, RAB3IP, RAD52, RAMP2, RAPGEF5, RASSF1, RASSF2, RBCK1, RBFOX1, RCAN3, RCN1, RDH8, REEP2, REPS2, RFX4, RGCC, RGMA, RHBDL3, RHOBTB1, RHOJ,
RIMS1, RIMS2, RND2, RNF144A, RNF157, RNF180, ROBO2, RPL22L1, RPS27, RRM2, RSL24D1, RSPO3, RTL8A, RTL8B, RTL8C, RTN1, RUSC1, RXFP2, RYR2, S1PR1, S1PR5, SALL2, SAMD5, SCGB3A2, SDCCAG8,
SDSL, SEL1L, SEMA3C, SEMA6B, SENP6, SEPTIN3, SERPINB8, SERPINE2, SERTAD4, SESN2, SESN3, SESTD1, SFRP1, SGCD, SH3GL2, SH3YL1, SHMT2, SIGLEC6, SKP2, SLC12A7, SLC17A6, SLC1A4, SLC22A17, SLC25A11, SLC25A16,
SLC25A38, SLC26A7, SLC2A6, SLC35F2, SLC36A4, SLC38A4, SLC3A2, SLC40A1, SLC43A1, SLC4A8, SLC67A1, SLC6A12, SLC7A11, SLC7A14, SLC7A8, SLC9A9, SLFN5, SLIT2, SLITRK1, SLITRK4, SLITRK5, SLPI, SMCP, SNRNP25, SOCS2,
SP100, SPATA7, SPINK13, SPINK6, SPIRE1, SPOCK3, SPP1, SPX, SQOR, SRC, SRPX, SRRM3, SRSF4, ST3GAL5, ST6GAL1, ST8SIA1, ST8SIA2, ST8SIA6, STC1, STEAP1, STEAP1B, STEAP2, STX3, SUMO2, SUPT3H,
SYNGR3, SYNJ2, SYP, SYT13, SYT17, SYT7, TAF4B, TAGLN, TAL1, TANC2, TATDN1, TBC1D8, TCAF1, TCAF2, TCAF2C, TCEA1, TCP11L2, TCTN2, TEAD3, TEX19, TEX29, TGFA, THBS4, THOC1, THTPA,
TIGD2, TIMM17A, TIMP3, TLCD3B, TLE3, TLL1, TMC7, TMCC2, TMCC3, TMEM132D, TMEM14A, TMEM151B, TMEM255B, TMEM268, TMEM47, TMEM92, TMEM97, TMEM98, TNFRSF11B, TNNC1, TNS4, TOP1MT, TPD52L1, TPPP, TPST2,
TRIB1, TRIB3, TRO, TRPC6, TRPM7, TRPM8, TSC22D3, TSEN34, TSLP, TSPAN12, TSPAN7, TSTD2, TTC17, TTC19, TTC39B, TTC39C, TTYH1, TUBA1A, TUBB2A, TUBB2B, TUBB4A, TUBG1, TXNL4B, TYW5, UBE2QL1,
UBE3D, UCHL1, UNC13D, UNC5A, UNC5B, UNC5D, UPK3B, UPP1, USB1, UTS2, VASH2, VAT1L, VEGFA, VGF, VIP, VMA21, VPS26A, VPS37B, VWA5A, WARS1, WDR54, WDR74, WNT5B, WWTR1, XBP1,
XIRP2, XPOT, YARS1, YBX3, ZC3H8, ZCCHC7, ZDHHC2, ZFAND1, ZFAND2A, ZNF146, ZNF202, ZNF354A, ZNF385A, ZNF395, ZNF605, ZNF618, ZNF76, ZSWIM5
